Influenza Polymerase acidic endonuclease (Influ PA)
Therapeutic Target Database, successful target

Gene: Influ PA
Synonyms: RNA-directed RNA polymerase subunit P2; Polymerase acidic protein
EC number: EC 3.1.-.-
Function: Plays an essential role in viral RNA transcription and replication by forming the heterotrimeric polymerase complex together with PB1 and PB2 subunits. The complex transcribes viral mRNAs by using a unique mechanism called cap-snatching. It consists in the hijacking and cleavage of host capped pre-mRNAs. These short capped RNAs are then used as primers for viral mRNAs. The PB2 subunit is responsible for the binding of the 5' cap of cellular pre-mRNAs which are subsequently cleaved after 10-13 nucleotides by the PA subunit that carries the endonuclease activity.

Drugs by highest clinical status
Approved: Baloxavir marboxil (inhibitor)
